Organism: Mus musculus
Source: miEAA, miRWalk Pathways mature

microRNAs (10):
- mmu-miR-15a-5p
- mmu-miR-17-5p
- mmu-miR-19b-3p
- mmu-miR-24-3p
- mmu-miR-301b-3p
- mmu-miR-324-3p
- mmu-miR-340-5p
- mmu-miR-451a
- mmu-miR-7b-5p
- mmu-miR-9-5p

microRNA set: WP456 GPCRs Class B Secretin like
